Gene set: SW1353 BONE
Species: Homo sapiens
Database: Enrichr library Cancer Cell Line Encyclopedia
Set type: genes highly expressed in a cancer cell line relative to other lines
Resource: https://portals.broadinstitute.org/ccle/home

Genes (128):
- EPG5 (ectopic P-granules 5 autophagy tethering factor)
- VSTM4 (V-set and transmembrane domain containing 4)
- BPIFB4 (BPI fold containing family B member 4)
- FNDC1 (fibronectin type III domain containing 1)
- ST8SIA2 (ST8 alpha-N-acetyl-neuraminide alpha-2,8-sialyltransferase 2)
- TNS1 (tensin 1)
- DOK1 (docking protein 1)
- FOLR3 (folate receptor gamma)
- LOC151760 (putative uncharacterized protein LOC151760)
- KCNJ6 (potassium inwardly rectifying channel subfamily J member 6)
- AOX1 (aldehyde oxidase 1)
- OR51B4 (olfactory receptor family 51 subfamily B member 4)
- CPA4 (carboxypeptidase A4)
- TEX11 (testis expressed 11)
- CSMD2 (CUB and Sushi multiple domains 2)
- PDE1C (phosphodiesterase 1C)
- ANO2 (anoctamin 2)
- ANGPTL2 (angiopoietin like 2)
- MPP4 (MAGUK p55 scaffold protein 4)
- CFAP58 (cilia and flagella associated protein 58)
- MYL2 (myosin light chain 2)
- HSD17B6 (hydroxysteroid 17-beta dehydrogenase 6)
- MYH8 (myosin heavy chain 8)
- LOC100507311
- DENND2A (DENN domain containing 2A)
- PASD1 (PAS domain containing repressor 1)
- NTNG1 (netrin G1)
- SLC35F4 (solute carrier family 35 member F4)
- FRMD7 (FERM domain containing 7)
- SCN4B (sodium voltage-gated channel beta subunit 4)
- HAPLN1 (hyaluronan and proteoglycan link protein 1)
- KCTD4 (potassium channel tetramerization domain containing 4)
- GARIN1B (golgi associated RAB2 interactor 1B)
- FLG (filaggrin)
- C3AR1 (complement C3a receptor 1)
- PKD1L1-AS1 (PKD1L1 antisense RNA 1)
- GBA3 (glucosylceramidase beta 3 (gene/pseudogene))
- ECM2 (extracellular matrix protein 2)
- BEAN1 (brain expressed associated with NEDD4 1)
- MAGEC2 (MAGE family member C2)
- RTL3 (retrotransposon Gag like 3)
- C5orf58 (chromosome 5 open reading frame 58)
- LOC149773
- PAGE1 (PAGE family member 1)
- PAPPA2 (pappalysin 2)
- FAM9C (family with sequence similarity 9 member C)
- DNAH11 (dynein axonemal heavy chain 11)
- LINC00520 (long independently transcribed non-coding RNA 520)
- NPPB (natriuretic peptide B)
- SSX3 (SSX family member 3)
- TBX15 (T-box transcription factor 15)
- TKTL1 (transketolase like 1)
- ADGRG4 (adhesion G protein-coupled receptor G4)
- PTGFR (prostaglandin F receptor)
- KRT75 (keratin 75)
- CASQ1 (calsequestrin 1)
- SSX1 (SSX family member 1)
- FAM124A (family with sequence similarity 124 member A)
- MAP7D3 (MAP7 domain containing 3)
- RNF17 (ring finger protein 17)
- CCDC30 (coiled-coil domain containing 30)
- COL10A1 (collagen type X alpha 1 chain)
- SEMA4F (ssemaphorin 4F)
- ITGA11 (integrin subunit alpha 11)
- SLAMF7 (SLAM family member 7)
- IL36B (interleukin 36 beta)
- NPR2 (natriuretic peptide receptor 2)
- GLIS1 (GLIS family zinc finger 1)
- AMPH (amphiphysin)
- ARMH4 (armadillo like helical domain containing 4)
- DIRC3 (disrupted in renal carcinoma 3)
- FMR1NB (FMR1 neighbor)
- SLC30A3 (solute carrier family 30 member 3)
- SBSN (suprabasin)
- LINC01711 (long independently transcribed non-coding RNA 1711)
- IGSF5 (immunoglobulin superfamily member 5)
- RAI2 (retinoic acid induced 2)
- RPL10 (ribosomal protein L10)
- LOC283050
- ZIM2 (zinc finger imprinted 2)
- FRMPD4 (FERM and PDZ domain containing 4)
- NTRK3 (neurotrophic receptor tyrosine kinase 3)
- ADAMTS2 (ADAM metallopeptidase with thrombospondin type 1 motif 2)
- CCBE1 (collagen and calcium binding EGF domains 1)
- LOC100134259
- SSX5 (SSX family member 5)
- LRRC3 (leucine rich repeat containing 3)
- PSG1 (pregnancy specific beta-1-glycoprotein 1)
- LOC100505562
- NFASC (neurofascin)
- KSR2 (kinase suppressor of ras 2)
- TMEM132B (transmembrane protein 132B)
- LINC01561 (long independently transcribed non-coding RNA 1561)
- TDRG1 (testis development regulator, piRNA precursor)
- TMEM255B (transmembrane protein 255B)
- KRT81 (keratin 81)
- MMP19 (matrix metallopeptidase 19)
- MAT1A (methionine adenosyltransferase 1A)
- LOXL3 (lysyl oxidase like 3)
- VIP (vasoactive intestinal peptide)
- APCDD1L (APC down-regulated 1 like)
- FAM43B (family with sequence similarity 43 member B)
- NAT16 (N-acetyltransferase 16 (putative))
- KCNMB1 (potassium calcium-activated channel subfamily M regulatory beta subunit 1)
- GALNT15 (polypeptide N-acetylgalactosaminyltransferase 15)
- KRT34 (keratin 34)
- MYCT1 (MYC target 1)
- LOC100505685
- HS3ST2 (heparan sulfate-glucosamine 3-sulfotransferase 2)
- MGAM (maltase-glucoamylase)
- LOC643650
- ROS1 (ROS proto-oncogene 1, receptor tyrosine kinase)
- GAGE1 (G antigen 1)
- DYDC2 (DPY30 domain containing 2)
- MMP3 (matrix metallopeptidase 3)
- MEG3 (maternally expressed 3)
- CALN1 (calneuron 1)
- MXRA8 (matrix remodeling associated 8)
- NLRP5 (NLR family pyrin domain containing 5)
- CNN1 (calponin 1)
- FPR1 (formyl peptide receptor 1)
- SPOCD1 (SPOC domain containing 1)
- GABRA3 (gamma-aminobutyric acid type A receptor subunit alpha3)
- MIR503HG (MIR503 host gene)
- C1orf94 (chromosome 1 open reading frame 94)
- NPTXR (neuronal pentraxin receptor)
- ODAPH (odontogenesis associated phosphoprotein)
- LTF (lactotransferrin)
